AmiR iModulon
Pseudomonas aeruginosa PAO1, iModulonDB, dataset precise364

Regulator: GlcC or AmiR
Function: Amidase operon
Category: Miscellaneous Metabolism
Overlap with the known regulon: precision 70%, recall 70%
Method: independent component analysis of an RNA expression compendium
Expression variance explained: 0.44%

Member genes:
- rbsB (PA1946): ribose ABC transporter substrate-binding protein [Carbohydrate transport and metabolism]
- rbsA (PA1947): ribose transporter RbsA [Inorganic ion transport and metabolism]
- PA2916: hypothetical protein [Amino acid transport and metabolism]
- PA3362: transporter protein AmiS [Function unknown]
- amiR (PA3363): aliphatic amidase regulator [Transcription]
- amiC (PA3364): aliphatic amidase expression-regulating protein [Amino acid transport and metabolism]
- PA3365: chaperone [Post-translational modification, protein turnover,and chaperones]
- amiE (PA3366): acylamide amidohydrolase [Function unknown]
- glcF (PA5353): glycolate oxidase iron-sulfur subunit [Energy production and conversion]
- glcE (PA5354): glycolate oxidase FAD binding subunit [Energy production and conversion]
